Set: Anophthalmia or microphthalmia retinal dystrophy and/or myopia associated with brain anomalies
Species: Homo sapiens
Database: Enrichr library Rare Diseases AutoRIF ARCHS4 Predictions
Set type: genes associated with a disease
Resource: https://amp.pharm.mssm.edu/geneshot/

Genes (200):
AFF4, SPTAN1, SREBF2, DDR1, IRS1, ABL1, DENND2B, DCHS1, ZNF664, ADGRL1, NSD1, FUBP3, ZBTB12, PTOV1, PTPRS, COL4A5, HIP1, RCOR2, EXOC6B, FADS2, PIK3C2A, ARHGEF40, PTPN21, ZFYVE9, TJP1,
PLXNA1, PLXNB1, MPRIP, PXDN, AP3D1, ZNF704, CACHD1, HCFC1, CTNNA1, TRIO, CSNK1E, DBN1, GLI3, CDH24, YAP1, VAV2, DYNC1H1, AFDN, MYH10, FAM168A, FSCN1, HUWE1, CELSR2, NFATC4, NAV2,
TAOK2, TNRC6A, HNRNPA0, CNOT12, UBA1, HDLBP, LRIG1, VANGL2, UBR4, HERC2, TRRAP, RERE, GTF3C1, FMNL2, KIF13A, B4GALNT4, LGR4, RAI1, GTF2I, MRC2, FERMT2, ADGRL2, RP11-958N24.1, NOTCH3, LZTS2,
TSPAN9, EP300, DST, PTMS, DAG1, DVL3, NLGN2, HTT, ADAMTS7, NDST1, SH3PXD2B, MACF1, NUMA1, PCDHGC3, SRCAP, ZSWIM8, AFAP1, NCOR2, DLG5, LRP6, WDFY3, ZNF219, MAP4, SPTBN1, FBXL19,
CDC42BPB, SMARCD1, PTPN13, NFE2L1, SYNGAP1, AMOTL1, SLC12A4, PTK7, HS6ST1, CHD4, FKBP10, FGFR1, CTNND1, MEGF8, ADGRA3, NSD2, CHD7, CHST3, OBSL1, GPC1, POLR2A, LRRN1, PIP5K1A, ATRN, TEAD1,
SMARCA4, LAMC1, NCKAP5L, PRRC2A, KIRREL1, PHLDB1, ARHGEF17, DOCK1, UBFD1, SELENON, ILF3, PTPN14, PTPRG, ZCCHC14, GAS1, TNPO2, EP400, TTYH3, CD276, PRR12, LLGL1, FGD1, RABGAP1, YLPM1, CAMSAP2,
POGZ, QKI, SERPINH1, ACIN1, KHSRP, NCKAP1, NXN, NT5DC2, WWC2, MTCL2, MICAL3, EFS, USP22, TBC1D16, SCRIB, DDB1, SMO, GPR107, APP, GCN1, FSTL1, TEAD2, EVC, SH3BP4, DAB2IP,
LAMB1, FAM168B, CDON, PLCG1, CKAP5, EXTL3, ARHGAP35, PRRC2B, ZC3H7B, ERF, SASH1, BCAR1, TANC1, INPPL1, RAD23B, KIF1B, SH3PXD2A, ANKRD52, LAMB2, ATN1, MPDZ, BCL9, NEO1, PTPRK, TENM3
